Organism: Homo sapiens
Source: GenCC gene-disease validity submissions

Genes (1):
- LYRM4 (LYR motif containing 4): limited (autosomal recessive, Ambry Genetics); limited (unknown, Labcorp Genetics (formerly Invitae)) PMID:9454487 PMID:23814038; moderate (autosomal recessive, PanelApp Australia) PMID:23814038 PMID:31497476

Disease: combined oxidative phosphorylation deficiency 19
Identifier: MONDO:0014269
